Compound: 4'-Methoxyflavone
Species: Homo sapiens
Database: DSigDB
Evidence: PubChem bioassay activity

Targets (9):
- ATAD5 (ATPase family AAA domain containing 5): Potency 20.5878 uM
- CYP3A4 (cytochrome P450 family 3 subfamily A member 4): Potency 1.9953 uM
- HCRTR1 (hypocretin receptor 1)
- KLK7 (kallikrein related peptidase 7)
- NLRP3 (NLR family pyrin domain containing 3): IC50_Mean 5.4 uM; IC50_Mean 31.0 uM
- NPC1 (NPC intracellular cholesterol transporter 1): Potency 2.5119 uM
- NR0B1 (nuclear receptor subfamily 0 group B member 1)
- RAB9A (RAB9A, member RAS oncogene family): Potency 1.9953 uM
- SMN2 (survival of motor neuron 2, centromeric): Potency 10.0 uM
